# Monocyte, Peripheral blood, Acute B Lymphoblastic Leukemia

Organism: Homo sapiens
Source: CellMarker 2.0
Tissue: Peripheral blood
Condition: Acute B Lymphoblastic Leukemia

Marker genes (1):
- Mac 1: experiment (PMID 30643249)

Cell Ontology: CL:0000576
Papers: PAX5-driven subtypes of B-progenitor acute lymphoblastic leukemia. Nature genetics 2019 (PMID 30643249)
